Compound: Bosutinib
Species: Homo sapiens
Database: DSigDB
Evidence: PubChem bioassay activity

Targets (1):
- SLK (STE20 like kinase)
